Organism: Homo sapiens
Source: Harmonizome dataset GDSC Cell Line Gene Expression Profiles
Set type: cell line
Association: gene-cell line associations by differential expression of gene across cell lines
Measurement: gene expression by microarray

High expression (268):
NPLOC4, MAP3K3, KCTD2, TBC1D16, ILKAP, PAEP, ZNF749, TDRD3, NARS2, WIPI1, HPS1, TIMP2, MAD1L1, TRPM1, MRPL57, DEXI, CHMP6, TRAK2, INVS, PMEL, CEP131, ST6GALNAC2, RPS6KA2, LMTK1, GGA3,
RGS12, CTSK, CLCN7, KCNAB2, LZTS1, MORC1, TGFBRAP1, GSTO1, SLC16A6, TACO1, EXOC7, FAM53B, UBE2O, ATP10A, EIF4A3, ACTG1, STRADA, TNFRSF14, PTPRS, VAMP3, TIMM22, WBP2, VAT1, RAB33A, MITF,
PLEKHM2, ATP6V1F, SEPTIN9, SEMA6A, ATP5PD, DCAF7, PEBP1, FARP2, GPM6B, BACE2, ART1, DDX42, SHTN1, CNP, SOX10, AP1S2, MXI1, TOM1, CD63, PNLIPRP1, P2RX7, PSAP, LGALS3BP, USP36, MBP,
KCNQ3, PRKAR1A, HELZ, NAT9, NR4A3, SLC7A4, PLXNC1, HEXA, SLC45A2, MPV17, ITGB1BP1, BIRC7, MRPS7, DNAJC16, ITPKB, ZBTB40, BFAR, ANGPTL2, SLC6A8, SORBS1, ABR, SGSH, TEX10, COA4, MAP3K11,
EIF4A1, OR2C1, DIP2C, KIF1C, SFT2D2, BEST1, CAPN3, SLC26A1, FTSJ3, TYRP1, GDPD5, DUSP3, OSBPL1A, SAP30BP, CDK2, OCLM, TMEM51, RAB27A, LRPAP1, RPL38, FKBP15, SNCA, ALDH9A1, ATP6V0C, MED15,
PMP2, PSEN2, TXNL4A, IQCC, RAB5B, TMEM94, ASAH1, ATAD3A, CTNS, DNAI1, CYLC2, FYCO1, TGM4, SLC39A6, MMP26, DDX5, PRG3, PLP1, HACL2, TPPP, CEP104, SRM, TRHR, SLC67A1-AS, RTEL1,
PWP1, DRP2, AANAT, ZFYVE26, ANXA5, DYNC1LI2, ZFYVE16, NPHP4, PGS1, ALG8, CYP2A13, MLX, DAB2, SASH1, CD68, KCNJ13, PLEKHO2, STX17, C5AR2, ASPA, HSF4, TFAP2A, PSMC5, NAV2, EGR3,
THAP3, OCA2, LONRF1, KLK15, EXTL1, GDNF, PSMA7, SRP14, CRTC1, TMC6, CA14, JMJD6, MLANA, SLC5A4, MYO19, IL13, NBL1, SLC27A3, BIN3, MYO5A, LDB1, ATP6V0D1, AKR7A2, RAB32, LZTR1,
SMARCD2, MRPL58, GK, SLC25A11, GNPTAB, NHEJ1, PPFIA1, INPPL1, KIN, PHACTR1, ABCB8, MON1B, GFRA3, MCF2, PIP4K2A, EIF3G, FBXO4, UQCRC1, UBE4B, ABCD1, TULP4, LRRC47, PLEKHG3, MYH8, PARK7,
ZNF593, ATP6V1E1, CYB561D2, MYO9B, IMPG2, STARD7, KLRD1, KIF3C, CEACAM3, RFPL3, ABL2, NOS1, FKBP6, BAIAP2, ATP6V1A, EDNRB, ALPI, INPP4B, RNF185, LHB, PTPN1, MRPS2, RHOQ, PCDHB1, UBB,
MICAL1, DVL2, MMP2, SEMA6D, PRPS1L1, SLC6A11, IL1RAPL2, SDCBP, LPO, USP48, UROS, KLHL21, ULK4, GPR137B, HMG20B, GRB2, PGM1, GRN

Low expression (100):
- GOLPH3L (golgi phosphoprotein 3 like)
- DCTN4 (dynactin subunit 4)
- ZNF518A (zinc finger protein 518A)
- CPD (carboxypeptidase D)
- BRIX1 (biogenesis of ribosomes BRX1)
- BCCIP (BRCA2 and CDKN1A interacting protein)
- DGKA (diacylglycerol kinase alpha)
- ING2 (inhibitor of growth family member 2)
- PTPN4 (protein tyrosine phosphatase non-receptor type 4)
- SLC17A7 (solute carrier family 17 member 7)
- GFPT2 (glutamine--fructose-6-phosphate transaminase 2)
- TNK1 (tyrosine kinase non receptor 1)
- CEACAM7 (CEA cell adhesion molecule 7)
- ZNF253 (zinc finger protein 253)
- ARCN1 (archain 1 coat protein complex I subunit delta)
- TMOD3 (tropomodulin 3)
- MCM3AP-AS1 (MCM3AP antisense RNA 1)
- CHMP5 (charged multivesicular body protein 5)
- CLEC4E (C-type lectin domain family 4 member E)
- POLR2K (RNA polymerase II, I and III subunit K)
- SPTLC1 (serine palmitoyltransferase long chain base subunit 1)
- ZNF75D (zinc finger protein 75D)
- FAS (Fas cell surface death receptor)
- RBBP9 (RB binding protein 9, serine hydrolase)
- LIMD1 (LIM domain containing 1)
- TPBG (trophoblast glycoprotein)
- GP5 (glycoprotein V platelet)
- GALNT10 (polypeptide N-acetylgalactosaminyltransferase 10)
- EGLN3 (egl-9 family hypoxia inducible factor 3)
- PCSK7 (proprotein convertase subtilisin/kexin type 7)
- OFD1 (OFD1 centriole and centriolar satellite protein)
- IPPK (inositol-pentakisphosphate 2-kinase)
- GOSR1 (golgi SNAP receptor complex member 1)
- IARS1 (isoleucyl-tRNA synthetase 1)
- SCFD1 (sec1 family domain containing 1)
- DYSF (dysferlin)
- H2BC6 (H2B clustered histone 6)
- STRAP (serine/threonine kinase receptor associated protein)
- ASH1L (ASH1 like histone lysine methyltransferase)
- CHN2 (chimerin 2)
- TAF1A (TATA-box binding protein associated factor, RNA polymerase I subunit A)
- IL1RN (interleukin 1 receptor antagonist)
- UBAP2 (ubiquitin associated protein 2)
- GGTLC1 (gamma-glutamyltransferase light chain 1)
- H1-2 (H1.2 linker histone, cluster member)
- RAB21 (RAB21, member RAS oncogene family)
- ERGIC2 (ERGIC and golgi 2)
- LRP5 (LDL receptor related protein 5)
- EIF5B (eukaryotic translation initiation factor 5B)
- HABP4 (hyaluronan binding protein 4)
- LIN7C (lin-7 cell polarity scaffold C)
- HSD17B6 (hydroxysteroid 17-beta dehydrogenase 6)
- H2BC8 (H2B clustered histone 8)
- H2BC17 (H2B clustered histone 17)
- SLC38A1 (solute carrier family 38 member 1)
- MRPS35 (mitochondrial ribosomal protein S35)
- CEBPG (CCAAT enhancer binding protein gamma)
- TMEM123 (transmembrane protein 123)
- SLC25A10 (solute carrier family 25 member 10)
- DDX47 (DEAD-box helicase 47)
- PTBP3 (polypyrimidine tract binding protein 3)
- CEMIP (cell migration inducing hyaluronidase 1)
- ZW10 (zw10 kinetochore protein)
- MED21 (mediator complex subunit 21)
- APTX (aprataxin)
- SGF29 (SAGA complex associated factor 29)
- BPNT2 (3'(2'), 5'-bisphosphate nucleotidase 2)
- MLF2 (myeloid leukemia factor 2)
- RAD51AP1 (RAD51 associated protein 1)
- SULT1A2 (sulfotransferase family 1A member 2)
- ZBTB5 (zinc finger and BTB domain containing 5)
- PTPRF (protein tyrosine phosphatase receptor type F)
- U2AF1 (U2 small nuclear RNA auxiliary factor 1)
- CUL5 (cullin 5)
- SEMA4D (semaphorin 4D)
- AKR1C1 (aldo-keto reductase family 1 member C1)
- GADD45A (growth arrest and DNA damage inducible alpha)
- APPL1 (adaptor protein, phosphotyrosine interacting with PH domain and leucine zipper 1)
- B3GNT2 (UDP-GlcNAc:betaGal beta-1,3-N-acetylglucosaminyltransferase 2)
- HIPK3 (homeodomain interacting protein kinase 3)
- LSM5 (LSM5 homolog, U6 small nuclear RNA and mRNA degradation associated)
- ZNF702P (zinc finger protein 702, pseudogene)
- TLK1 (tousled like kinase 1)
- TMC5 (transmembrane channel like 5)
- CLSTN3 (calsyntenin 3)
- RAD50 (RAD50 double strand break repair protein)
- SMC5 (structural maintenance of chromosomes 5)
- ZNF180 (zinc finger protein 180)
- UBAP1 (ubiquitin associated protein 1)
- MTO1 (mitochondrial tRNA translation optimization 1)
- NOL8 (nucleolar protein 8)
- SEC61B (SEC61 translocon subunit beta)
- SEC23B (SEC23 homolog B, COPII component)
- ZNF274 (zinc finger protein 274)
- SINHCAF (SIN3-HDAC complex associated factor)
- SLIT1 (slit guidance ligand 1)
- FOXP1 (forkhead box P1)
- CDK6 (cyclin dependent kinase 6)
- MRPL13 (mitochondrial ribosomal protein L13)
- FAM149B1 (family with sequence similarity 149 member B1)

Gene set: Mewo
Human skin malignant melanoma cell line. (BRENDA Tissue and Enzyme Source Ontology, BTO_0003301)
